Organism: Arabidopsis thaliana
Source: Gene Ontology annotations
Aspect: biological process
Evidence codes: IEA electronic annotation

Genes annotated directly: involved in, IEA (25):
AT1G57980, AT4G18205, AT4G18220, ATPUP13, ATPUP20, AZG1, AZG2, PUP1, PUP10, PUP11, PUP12, PUP14, PUP15, PUP16, PUP17, PUP18, PUP19, PUP2, PUP3, PUP4, PUP5, PUP6, PUP7, PUP8, PUP9

Further genes annotated to more specific terms (2):
- NAT12 (nucleobase-ascorbate transporter 12)
- PDE135 (Xanthine/uracil permease family protein)

GO term: purine nucleobase transmembrane transport
The process in which a purine nucleobase is transported across a membrane.
Identifier: GO:1904823
Parent terms: is a purine nucleobase transport; is a purine-containing compound transmembrane transport
Child terms with annotated genes: adenine import across plasma membrane (2); guanine transmembrane transport (2)
